Structure: myelencephalon ventricular layer
Species: Mus musculus
Database: Alliance of Genome Resources curated wild-type expression
Identifier: EMAPA:32844
Parent terms: is a hindbrain ventricular layer; part of myelencephalon lateral wall
Child terms with annotated genes: myelencephalon basal plate ventricular layer (1)
Aspect: anatomical structure

Genes expressed here (7):
- Gli1 (GLI-Kruppel family member GLI1): (TS19, RNA in situ) PMID:8150204
- Pax3 (paired box 3): (TS19, RNA in situ) PMID:2022185
- Pmp22 (peripheral myelin protein 22): (TS19, RNA in situ) PMID:8847735
- Frs3 (fibroblast growth factor receptor substrate 3): (TS19, RNA in situ) PMID:11335123
- Gli3 (GLI-Kruppel family member GLI3): (TS19, RNA in situ) PMID:8150204
- Fabp7 (fatty acid binding protein 7, brain): (TS19, immunohistochemistry) PMID:7956838
- Gli2 (GLI-Kruppel family member GLI2): (TS19, RNA in situ) PMID:8150204

Further genes annotated to more specific terms (1):
Mybl1
